Organism: Macaca mulatta
Source: Gene Ontology annotations
Aspect: cellular component
Evidence codes: IBA biological aspect of ancestor; IEA electronic annotation

Genes annotated directly (9):
- ASB7 (ankyrin repeat and SOCS box containing 7): part of, IBA; IEA
- LRRC41 (leucine rich repeat containing 41): part of, IBA
- ARIH2: colocalizes with, IEA
- ELOB (elongin B): part of, IBA; IEA
- KLHDC1 (kelch domain containing 1): is active in, IEA
- RNF7 (ring finger protein 7): part of, IEA; IBA
- CUL5 (cullin 5): part of, IBA
- F6XRN0: part of, IBA
- ASB4 (ankyrin repeat and SOCS box containing 4): part of, IBA; IEA

Genes annotated directly: part of, IEA (10):
- ANKRD9 (ankyrin repeat domain 9)
- ELOC (elongin C)
- LRRC58 (leucine rich repeat containing 58)
- PCMTD1 (protein-L-isoaspartate (D-aspartate) O-methyltransferase domain containing 1)
- RAB40A (RAB40A, member RAS oncogene family)
- RAB40C (RAB40C, member RAS oncogene family)
- RBX1 (ring-box 1)
- SOCS2 (suppressor of cytokine signaling 2)
- SOCS7 (suppressor of cytokine signaling 7)
- SPSB3 (splA/ryanodine receptor domain and SOCS box containing 3)

GO term: Cul5-RING ubiquitin ligase complex
A ubiquitin ligase complex in which a cullin from the Cul5 subfamily and a RING domain protein form the catalytic core; substrate specificity is conferred by an elongin-BC adaptor and a SOCS/BC box protein.
Identifier: GO:0031466
Synonyms: CDL5 complex; CRL5 complex; cullin-RING ligase 5
Parent terms: is a cullin-RING ubiquitin ligase complex
